# BL9641 (TDRD3)

Organism: Homo sapiens
Source: Harmonizome dataset NURSA Protein Complexes
Set type: protein complex
Association: protein-protein complex associations by identification of protein in complex recovered using IP-MS
Measurement: protein complex by immuno-precipitation followed by mass spectrometry

Genes (86):
ACTB ACTL6A BTBD10 C4A CCAR2 CDC5L CLTC DCD DDX17 DNAH14 DSG1 DSP EEF1A1 EEF1G EIF4A1 EXOSC10 FHL3 FLG2 FLNA GTF2I GTF3C3 H2BC3 HCFC1 HLTF HNRNPK
HNRNPM HNRNPU HSD17B4 HSP90AB1 HSPA1A HSPA5 HSPA8 HSPB1 IARS1 IQGAP1 KANK2 KDM4A KHSRP KLHL7 LARS1 LDHA LMNA LYZ MAD1L1 MATR3 MGMT MKI67 MSH2 MSH6 MTRES1
NDRG1 NUCLEOLIN NUMA1 PARP1 PBRM1 PCBP1 PCMTD1 PRPF19 PYCR1 PYCR2 RAB14 RAD50 RBBP4 RFC2 RPL7 RPS4X RUVBL1 RUVBL2 SART3 SEC13 SEC31A SFPQ SMARCA4 SMARCC1 SMC1A
TARDBP TDRD3 TOP2A TOP3B TPR TUBA1C TUBB TUBB4B UBQLN1 ULBP2 ZNFX1
